Organism: Canis lupus familiaris
Source: Gene Ontology annotations
Aspect: biological process
Evidence codes: IEA electronic annotation

Genes annotated directly (1):
- GMNN (geminin DNA replication inhibitor): involved in, IEA

GO term: negative regulation of mitotic DNA replication initiation
Any process that stops, prevents or reduces the frequency, rate or extent of DNA replication initiation involved in mitotic DNA replication.
Identifier: GO:1903467
Synonyms: down regulation of DNA replication initiation involved in mitotic cell cycle DNA replication; down regulation of DNA replication initiation involved in mitotic DNA replication; down-regulation of DNA replication initiation involved in mitotic cell cycle DNA replication; down-regulation of DNA replication initiation involved in mitotic DNA replication; downregulation of DNA replication initiation involved in mitotic cell cycle DNA replication; downregulation of DNA replication initiation involved in mitotic DNA replication
Parent terms: is a negative regulation of DNA-templated DNA replication initiation; is a negative regulation of mitotic cell cycle DNA replication; is a regulation of mitotic DNA replication initiation
Regulates: negatively regulates mitotic DNA replication initiation
